anemia
Rattus norvegicus, Alliance of Genome Resources disease annotations

A hematopoietic system disease that is characterized by a decrease in the normal number of red blood cells.

Identifier: DOID:2355
Synonyms: anaemia; anemias
Parent terms: is a hematopoietic system disease
Child terms with annotated genes: autosomal dominant tubulointerstitial kidney disease 4 (1); X-linked dyserythropoietic anemia (1); neonatal anemia (1); microcytic anemia (76); hypochromic anemia (24); pancytopenia (5); folic acid deficiency anemia (5); macrocytic anemia (14); normocytic anemia (291); pyridoxine deficiency anemia (1); Refractory Anemia (13)
Evidence codes: IAGP association of genotype and phenotype; IDA direct assay; IEA electronic annotation; IEP expression pattern; IMP mutant phenotype

Associated genes (60):
- Gstm2 (glutathione S-transferase mu 2): implicated via orthology, IEA based on GSTM1 (Hsa)
- Pon1 (paraoxonase 1): implicated via orthology, IEA based on PON1 (Hsa) | marker via orthology, IEA based on PON1 (Hsa)
- C3 (complement C3): marker via orthology, IEA based on C3 (Hsa)
- LOC120101650 (40S ribosomal protein S14-like): implicated via orthology, IEA based on rps14 (Dre)
- Rbsn (rabenosyn, RAB effector): implicated via orthology, IEA based on RBSN (Hsa)
- Cfb (complement factor B): marker via orthology, IEA based on CFB (Hsa)
- Gstt1 (glutathione S-transferase theta 1): implicated via orthology, IEA based on GSTT1 (Hsa) | marker via orthology, IEA based on GSTT1 (Hsa)
- Birc5 (baculoviral IAP repeat-containing 5): marker via orthology, IEA based on BIRC5 (Hsa)
- Fcgr3a (Fc gamma receptor 3A): implicated via orthology, IEA based on FCGR3A (Hsa) | marker via orthology, IEA based on FCGR3A (Hsa)
- Tert (telomerase reverse transcriptase): marker via orthology, IEA based on TERT (Hsa)
- Slc4a8 (solute carrier family 4 member 8): implicated via orthology, IEA based on BOR1 (Sce)
- Mpig6b (megakaryocyte and platelet inhibitory receptor G6b): implicated via orthology, IEA based on MPIG6B (Hsa)
- Flt3lg (Fms related receptor tyrosine kinase 3 ligand): marker via orthology, IEA based on FLT3LG (Hsa)
- Slc4a5 (solute carrier family 4 member 5): implicated via orthology, IEA based on BOR1 (Sce)
- Bmp6 (bone morphogenetic protein 6): marker, IEP PMID:21859731
- Il1b (interleukin 1 beta): marker via orthology, IEA based on IL1B (Hsa)
- Gdf15 (growth differentiation factor 15): marker via orthology, IEA based on GDF15 (Hsa)
- Tet2 (tet methylcytosine dioxygenase 2): marker via orthology, IEA based on TET2 (Hsa)
- Epor (erythropoietin receptor): implicated via orthology, IEA based on EPOR (Hsa)
- Alad (aminolevulinate dehydratase): implicated, IDA PMID:21854703
- G6pd (glucose-6-phosphate dehydrogenase): implicated via orthology, IEA based on G6PD (Hsa)
- Slc4a11 (solute carrier family 4 member 11): implicated via orthology, IEA based on BOR1 (Sce)
- Ireb2 (iron responsive element binding protein 2): implicated, IDA PMID:26584806 | marker, IEP PMID:27602087
- Tf (transferrin): implicated via orthology, IEA based on TF (Hsa) | marker, IEP PMID:23270806
- Gstm1 (glutathione S-transferase mu 1): implicated via orthology, IEA based on GSTM1 (Hsa)
- Slc4a7 (solute carrier family 4 member 7): implicated via orthology, IEA based on BOR1 (Sce)
- Slc4a2 (solute carrier family 4 member 2): implicated via orthology, IEA based on BOR1 (Sce)
- Ercc1 (ERCC excision repair 1, endonuclease non-catalytic subunit): implicated via orthology, IEA based on ERCC1 (Hsa)
- Ybx1-ps20 (Y box binding protein 1, pseudogene 20): marker via orthology, IEA based on YBX1 (Hsa)
- Tnf (tumor necrosis factor): marker via orthology, IEA based on TNF (Hsa)
- Hfe (homeostatic iron regulator): implicated via orthology, IEA based on HFE (Hsa)
- Slc4a3 (solute carrier family 4 member 3): implicated via orthology, IEA based on BOR1 (Sce)
- Rps14 (ribosomal protein S14): implicated via orthology, IEA based on rps14 (Dre)
- Ybx1 (Y box binding protein 1): marker via orthology, IEA based on YBX1 (Hsa)
- Gh1 (growth hormone 1): implicated via orthology, IEA based on GH1 (Hsa)
- Pkhd1 (PKHD1 ciliary IPT domain containing fibrocystin/polyductin): implicated, IAGP PMID:10803363
- Gpx1 (glutathione peroxidase 1): implicated, IDA PMID:21422078 | implicated via orthology, IEA based on GPX1 (Hsa)
- Hk1 (hexokinase 1): implicated via orthology, IEA based on HK1 (Hsa)
- Slc4a1 (solute carrier family 4 member 1 (Diego blood group)): implicated via orthology, IEA based on BOR1 (Sce); IEA based on SLC4A1 (Hsa)
- Tlr9 (toll-like receptor 9): implicated via orthology, IEA based on TLR9 (Hsa)
- Slc11a2 (solute carrier family 11 member 2): implicated via orthology, IEA based on SLC11A2 (Hsa)
- Slc4a9 (solute carrier family 4 member 9): implicated via orthology, IEA based on BOR1 (Sce)
- Vcam1 (vascular cell adhesion molecule 1): marker via orthology, IEA based on VCAM1 (Hsa)
- Hamp (hepcidin antimicrobial peptide): marker, IEP PMID:21411831 | marker via orthology, IEA based on HAMP (Hsa) | implicated, IDA PMID:24895335; IMP PMID:21730356
- Alas2 (5'-aminolevulinate synthase 2): marker, IEP PMID:21296123
- Mthfr (methylenetetrahydrofolate reductase): implicated via orthology, IEA based on MTHFR (Hsa)
- Slc4a10 (solute carrier family 4 member 10): implicated via orthology, IEA based on BOR1 (Sce)
- Itpa (inosine triphosphatase): implicated via orthology, IEA based on ITPA (Hsa)
- Tcn2 (transcobalamin 2): marker via orthology, IEA based on TCN2 (Hsa)
- Slc4a4 (solute carrier family 4 member 4): implicated via orthology, IEA based on BOR1 (Sce)
- Ace (angiotensin I converting enzyme): implicated via orthology, IEA based on ACE (Hsa)
- Ifnl3 (interferon, lambda 3): implicated via orthology, IEA based on IFNL3 (Hsa)
- Ybx1l1 (Y box binding protein 1 like 1): marker via orthology, IEA based on YBX1 (Hsa)
- Epo (erythropoietin): marker via orthology, IEA based on EPO (Hsa)
- Ank1 (ankyrin 1): implicated via orthology, IEA based on ANK1 (Hsa)
- Ephx1 (epoxide hydrolase 1): implicated via orthology, IEA based on EPHX1 (Hsa)
- Il10 (interleukin 10): marker via orthology, IEA based on IL10 (Hsa)
- Hbb-b1 (hemoglobin, beta adult major chain): marker, IEP PMID:21296123
- Apc (APC regulator of WNT signaling pathway): implicated, IMP PMID:17360473; IMP (Apc<Pirc>) PMID:17360473
- Tnfrsf1a (TNF receptor superfamily member 1A): marker via orthology, IEA based on TNFRSF1A (Hsa)

Further genes annotated to more specific terms (286):
A2m, Abcb7, Abo, Abo2, Abo3, Ackr1, Adamts13, Add2, Ahcy, Ak1, Alb, Ammecr1, Amn, Anapc2, Apob, Apoe, App, Atp11c, Atp7a, Atrx, Bcl11a, Brca1, Brca2, Brip1, C1galt1c1,
C1qa, C5, Calr, Cblif, Ccl2, Cd36, Cd40lg, Cd46, Cd46l1, Cd59b, Cd86, Cdan1, Cdin1, Cfh, Cfhr1, Cfhr2l1, Cfi, Col1a1, Crp, Cst3, Ctla4, Cttn, Cxcr4, Cyb5a, Cyb5r1,
Cyb5r2, Cyb5r3, Cyp2c24, Cyp2c55, Cyp2c6, Cyp2c66, Dhfr, Dhx58, Diaph3, Dkc1, Dnase2, Dnm2, Epb41, Epb42, Ephb4, Ercc4, Ercc4l1, F2, F3, Faap100, Fan1, Fanca, Fancb, Fancc, Fancd2,
Fance, Fancf, Fancg, Fanci, Fancl, Fancm, Fas, Fcgr2a, Fcgr2al1, Flvcr1, Fn1, Gata1, Gata2, Gch1, Gclc, Gfi1b, Glrx5, Gp1ba, Gpi, Gsr, Gss, Hba-a1, Hba-a2, Hba-a3, Hbb-bt,
Hbbl1, Hbe1, Hbe2, Hbg1, Hbs1l, Heatr3, Hmbs, Hmox1, Hp, Hscb, Hspa9, Ifih1, Ifng, Igf1, Igfbp3, Il1a, Il1rl1, Il1rn, Il6, Ins1, Ins2, Itga2, Kat5, Kcnn4, Kif23,
Kit, Klf1, Lars2, Lbr, LOC100361180, LOC100362366, LOC100365810, LOC100909911, LOC100911093, LOC108348601, LOC108352688, LOC120095010, LOC120103001, Lpin2, Mad2l2, Man2a1, Mb, Mbl2, Mdfic, Mthfd1, Mtrr, Mx1, Nbn, Nos3, Nppb,
Nt5c3a, Nudt15, Palb2, Pecam1, Pgf, Pgk1, Pgk1l1, Piezo1, Piezo2, Piga, Pigt, Pklr, Pla2g7, Plat, Ppp1r15a, Prf1, Pus1, Racgap1, Rad51, Rad51c, Rasa3, Ren, Rfwd3, Rhag, Rhd,
Rig1, Rpl11, Rpl11-ps10, Rpl15, Rpl18, Rpl26, Rpl26-ps1, Rpl27, Rpl35, Rpl35-ps8, Rpl35a, Rpl35a-ps6, Rpl35a-ps8, Rpl35al3, Rpl35al5, Rpl35al6, Rpl35al7, Rpl35al8, Rpl35l1, Rpl5, Rpl8, Rpl8-ps7, Rpl8l1, Rps10, Rps10-ps21,
Rps10l1, Rps15a, Rps15a-ps3, Rps15a-ps9, Rps15al2, Rps15al4, Rps15al7, Rps17, Rps17-ps14, Rps17l1, Rps17l2, Rps17l4, Rps19, Rps19l1, Rps19l3, Rps20, Rps20-ps10, Rps20-ps11, Rps20-ps12, Rps20l1, Rps20l2, Rps20l3, Rps20l4, Rps20l5, Rps24,
Rps24-ps17, Rps24l3, Rps24l7, Rps26, Rps26-ps11, Rps26-ps12, Rps26-ps13, Rps26-ps4, Rps26l1, Rps26l4, Rps26l5, Rps27, Rps27l3, Rps28, Rps28-ps3, Rps28-ps4, Rps28-ps5, Rps29, Rps29-ps15, Rps29-ps16, Rps29-ps17, Rps7, Rps7-ps23, Rpsa, Rpsa-ps4,
RT1-B, RT1-Ba, RT1-Bb, RT1-Db1, RT1-Db2, Sbds, Sec23a, Sec23b, Sftpa1, Slc19a1, Slc19a2, Slc19a3, Slc25a38, Slc40a1, Slc46a1, Slx1b, Slx4, Spta1, Sptb, Tbxas1, Tfrc, Tgfb1, Thbd, Thpol1, Tmprss6,
Tpi1, Tpi1l1, Tpi1l2, Trnt1, Tslp, Tsr2, Ube2t, Usp1, Vegfa, Xrcc2, Yars2
